# RAB-11 recycling endosome morphology variant WBPhenotype:0002094

Organism: Caenorhabditis elegans
Source: WormEnrichr library Phenotypes WormBase 2018
Set type: genes associated with a phenotype

Genes (325):
nssp-7, cchl-1, par-6, rpl-30, F55A3.7, pas-6, pas-4, spt-16, rps-15, his-11, ostb-1, tbb-2, pigc-1, his-15, cdc-5L, his-52, B0280.11, hpo-8, vps-39, vha-2, atx-2, sec-10, vps-15, ran-1, nuo-2,
npp-7, gob-1, gldi-4, mvk-1, eif-3.F, snr-1, his-38, rpl-7, unc-32, lpin-1, algn-13, cmd-1, C05C8.7, msp-45, msp-152, dylt-1, prp-9, hmgr-1, pab-1, his-37, ZC262.7, his-53, his-8, nud-1, rab-10,
rpl-14, ostd-1, stt-3, cct-7, par-5, pcf-11, rps-29, F17E9.3, W03C9.5, mfap-1, spl-1, his-30, his-28, R53.4, glo-4, msp-33, smu-2, vha-20, cct-4, snr-2, sftb-1, srpa-72, cct-1, rpl-18A, gei-4,
M57.2, snap-29, str-171, M117.3, algn-11, his-27, mdmh-35, his-55, rps-9, vps-34, abtm-1, eif-3.G, rack-1, his-47, his-3, his-57, atp-2, vha-13, mrpl-11, pbs-2, timm-17B.1, hsp-6, laat-1, his-50, rpl-26,
rpa-1, sec-23, E03H4.8, vha-17, F49C12.12, vps-32.1, mig-38, eat-3, rpn-8, npp-6, lyst-1, C53H9.2, his-44, rps-19, his-4, F57B9.3, rps-10, pbs-5, snr-4, rpl-19, rpl-3, ins-17, sca-1, his-63, vars-1,
icd-1, iars-1, pod-2, pas-5, mdt-15, sars-2, eif-3.I, eif-2Bdelta, sec-20, eif-2Bepsilon, his-5, mrpl-4, rps-3A, mdt-10, pbs-4, nstp-2, par-1, ints-1, his-69, nstp-10, pept-1, nduf-9, his-22, lin-26, arp-1,
hmgs-1, his-40, acs-1, vha-1, cct-2, msp-31, hpo-11, rpl-35A, fasn-1, his-7, vha-4, cyc-2.1, C37C3.2, T23B3.8, vps-20, cht-6, paa-1, his-20, flh-3, syx-5, rpt-3, his-17, rpn-3, rps-2, pars-1,
his-73, rpl-10L, unc-116, rpn-11, wdr-62, del-5, vha-12, tin-44, mog-5, toe-1, try-3, lgc-54, gspd-1, sec-15, C32E8.9, par-3, his-39, hel-1, let-92, inf-1, his-32, Y61A9LA.5, his-54, chc-1, hars-1,
his-33, bli-3, hpo-19, let-70, F10E7.9, hgrs-1, gbf-1, cct-5, rplp-0, nhr-227, rpn-6.1, vha-10, his-19, his-45, sec-6, ggtb-1, atp-4, gon-1, rab-7, vps-32.2, rpl-11.1, K08F9.3, nog-1, hpo-34, noah-2,
snap-1, svop-1, his-6, T05H4.4, alh-4, his-21, vha-8, vha-15, rps-17, syx-18, exoc-8, cogc-5, glf-1, rpt-4, haf-4, skp-1, aps-1, pgm-2, dnc-1, teg-4, atp-5, ntl-2.1, vha-6, sptl-1, saps-1,
C27A2.12, fat-6, his-31, rpt-6, his-2, sec-24.2, ZK930.7, H41C03.1, rps-15A, F52C6.12, duox-2, R04F11.2, phy-2, etr-1, npp-3, lsy-2, uso-1, syf-1, his-18, ykt-6, smgl-1, F54B11.11, noah-1, rmd-5, fat-7,
sco-1, let-767, his-61, atp-3, snpc-1.1, rpl-5, vps-11, pbs-3, Y17G7B.18, his-65, ddr-1, cni-1, rpb-2, lmd-2, his-64, F37B12.3, snr-5, vha-9, cbp-1, his-62, ril-1, rpl-22, his-51, cdgs-1, rab-5,
R08D7.7, tufm-2, vps-28, sna-3, W09D10.5, his-49, let-805, snr-6, let-607, let-711, sec-12, haao-1, atp-1, F21D5.5, cal-6, dbr-1, ist-1, arf-5, tom-1, uba-1, sec-8, tnt-2, bicd-1, nud-2, his-1
